Set: Mesenchymal Stem Cell Bone Marrow Human
Species: Homo sapiens
Database: Enrichr library CellMarker 2024
Set type: marker genes of a cell type
Resource: http://bio-bigdata.hrbmu.edu.cn/CellMarker/

Genes (20):
- EPCAM (epithelial cell adhesion molecule)
- ITGB1 (integrin subunit beta 1)
- MME (membrane metalloendopeptidase)
- THY1 (Thy-1 cell surface antigen)
- SUSD2 (sushi domain containing 2)
- CXCR4 (C-X-C motif chemokine receptor 4)
- CD19 (CD19 molecule)
- NGFR (nerve growth factor receptor)
- CD34 (CD34 molecule)
- CASP3 (caspase 3)
- CD4 (CD4 molecule)
- CD14 (CD14 molecule)
- PDGFRA (platelet derived growth factor receptor alpha)
- CD44 (CD44 molecule (IN blood group))
- PTPRC (protein tyrosine phosphatase receptor type C)
- CXCL12 (C-X-C motif chemokine ligand 12)
- ISLR (immunoglobulin superfamily containing leucine rich repeat)
- MCAM (melanoma cell adhesion molecule)
- NT5E (5'-nucleotidase ecto)
- ITGA6 (integrin subunit alpha 6)
